GO term: negative regulation of steroid hormone biosynthetic process
Species: Mus musculus
Database: Gene Ontology annotations
Description: Any process that decreases the frequency, rate or extent of the chemical reactions and pathways resulting in the formation of steroid hormones,compounds with a 1, 2, cyclopentanoperhydrophenanthrene nucleus that act as hormones.
Identifier: GO:0090032
Parent terms: is a negative regulation of steroid biosynthetic process; is a negative regulation of hormone biosynthetic process; is a regulation of steroid hormone biosynthetic process
Child terms with annotated genes: negative regulation of glucocorticoid biosynthetic process (5); negative regulation of aldosterone biosynthetic process (4)
Aspect: biological process
Evidence codes: IMP mutant phenotype

Genes annotated directly (1):
- Pde8b (phosphodiesterase 8B): acts upstream of or within, IMP PMID:21187369

Further genes annotated to more specific terms (5):
- Bmp2 (bone morphogenetic protein 2)
- Bmp5 (bone morphogenetic protein 5)
- Atp1a1 (ATPase, Na+/K+ transporting, alpha 1 polypeptide)
- Dkk3 (dickkopf WNT signaling pathway inhibitor 3)
- Rest (RE1-silencing transcription factor)
